twi (twist) (part 1 of 2)
Drosophila melanogaster, GTRD 18.06

Method: at least one ChIP-seq meta-cluster of the factor in the promoter, -1000 to +100 bp from the transcription start site

Bound genes (4384):
eg, spirit, neb, Blimp-1, Ip6k, Rrp5, veil, gro, snoRNA:Me28S-G3081a, Sap130, CG30466, lncRNA:CR42646, CG13293, hkb, lncRNA:CR44498, Tudor-SN, mRpL11, l(2)k09848, VhaAC39-1, CG43394, D, Gen, CG30100, mtTFB2, Pglym78,
snoRNA:Psi28S-3308, PNPase, mwh, CG7182, ttv, ras, Trf2, unc-4, Nost, GstO1, futsch, tyn, abd-A, GlnRS, PPP4R2r, S6KL, Aatf, CG34353, snoRNA:229, Bx, bel, SkpA, snoRNA:Me28S-A1322, plx, CG32473,
c12.2, Hmx, lncRNA:CR44562, beat-Ic, Ir60b, Ptp10D, Lamp1, sosie, C3G, mir-309, CG9168, CG1785, lncRNA:CR43423, lncRNA:CR45993, CG5885, Scamp, Lrr47, sug, Vdup1, pll, SCAP, CG16898, CG2765, Fign, Lim1,
fz, Synj, CG8195, sli, unc79, CG9775, nclb, CG15535, Rbfox1, lncRNA:CR43832, CG8679, CG43702, velo, Pat1, CG3638, asRNA:ASTR, mew, Prps, bgm, Vha26, CG1492, CG5339, CG11807, Sox21b, CrebB,
omd, lncRNA:CR44330, r2d2, CG15894, dally, halo, Mrp4, CR45716, meso18E, koi, CG12078, CG2124, eIF4E6, CG8837, RPA1, Sema1b, ogre, DnaJ-H, Gp93, CG31957, mei-S332, lncRNA:CR44529, Tnks, dome, btn,
Syx7, lncRNA:CR44084, l(3)76BDm, CG12065, Cad87A, SAK, CG32280, DNaseII, dikar, Mocs2B, Ns1, mus304, wrd, CG7251, snoRNA:Me18S-C1366, EloA, mir-4974, FBgn0086082, CG3631, mora, Sras, Su(z)2, lncRNA:CR46257, Ance-5, Adk2,
CG5828, CG3149, CG31638, CG7600, CG9067, CG16813, asRNA:CR17025, TRAM, CG15408, CG9919, CG10098, tRNA:Tyr-GTA-1-7, asRNA:CR45139, PAN3, Nph, CG33228, bs, Prx6a, CG42740, kz, ci, ND-AGGG, Corp, ric8a, RtGEF,
MED30, Ranbp21, jar, CG10286, ND-MLRQ, nonC, sloth2, lncRNA:CR43234, Mgat3, Vha16-1, Sox102F, SpdS, CG16721, lncRNA:CR44531, CG6659, MsR1, CG10435, Mcm2, Orc2, Cipc, wde, hrm, mRpS34, RpS30, mRpS21,
syd, HDAC1, CG11018, lncRNA:CR44697, CG8353, Coq4, ppan, snoRNA:Me28S-C2645a, CG11362, Ykt6, msl-2, caps, CG14441, bin3, nullo, CG11034, scaRNA:PsiU5-44, CG8834, vtd, smid, CG9300, btsz, CG3626, CkIalpha, Rh5,
kel, CG4455, CG33777, Mettl5, lncRNA:CR45565, raskol, ASPP, mir-286, Mulk, ATPsyngamma, rtv, Csl4, CG14464, CG9992, CG1738, Ype, dar1, CG6685, grnd, Zir, wda, CG3655, CG17648, lncRNA:CR43951, Trxr2,
CG31038, Socs16D, CG44000, snRNA:U1:95Ca, CG17672, Best1, Prosbeta1, Kr, tutl, Cdc42, Pten, Tsr1, Galt, CG6511, eIF4A, Mccc2, ced-6, Awh, CG13994, CG13898, mir-iab-4, CG2887, CG13698, tRNA:iMet-CAT-1-3, nst,
CG4611, Root, sens-2, mars, fliI, snoRNA:CG43051-a, trem, mats, nocte, Mipp2, CG11030, Pisd, snoRNA:Psi18S-1347a, Dyrk2, Rnp4F, CG33170, mrj, Trp1, Maf1, TMEM216, l(3)neo38, Eaf, BthD, Kr-h1, CG13029,
lncRNA:CR45433, FBgn0035707, FER, Prx5, CG14506, Paris, CG6951, lncRNA:CR43837, CG41128, CG8726, His4r, Rpp20, SNF4Agamma, Spt-I, Lapsyn, FBgn0266421, mt:CoII, Prosap, sofe, Tpr2, MagR, LpR1, Hmu, Fem-1, Noa36,
Osi3, RpS20, Pex19, Gfat2, Las, CG15107, APP-BP1, bnb, Plc21C, FBgn0038421, Saysd1, Hsp23, RabGGTb, CG11999, AstA-R1, CG10462, fs(1)h, CG15914, Taf2, CG6094, mRpL51, Rbm13, Asph, CG11498, CG1943,
CG31832, ema, mRpS11, fzy, HisRS, GXIVsPLA2, Phyhd1, CG46311, CysRS, lncRNA:CR44787, TfIIA-S, LanB2, lmd, E(spl)mdelta-HLH, sky, CG12935, CG3061, CG8668, VepD, Droj2, CG13501, eff, E(spl)mbeta-HLH, CG3817, CG4338,
Cdc45, PSMG1, CG6012, Imp, BCL7-like, Prx2, lncRNA:CR45502, CG6574, CG34179, dpn, corolla, Spase22-23, lncRNA:CR43973, tweek, lncRNA:CR43457, bbc, Pex11c, Polr1B, RNASEK, CG17896, Syn2, CG5180, dila, hyx, lncRNA:CR44078,
baz, CG8173, simj, S, lncRNA:CR45217, skd, Ucp4B, lncRNA:CR43410, E(spl)m8-HLH, snRNA:U5:14B, TTLL4B, Got2, ATbp, CG43288, Alp1, 2mit, EMRE, lncRNA:CR46209, uif, Msp300, Top1, CG3104, lncRNA:CR44773, cmb, Swip-1,
mas, Drgx, CG13896, CG14671, sty, CG34136, CG11741, Nup50, asRNA:CR46138, Doc2, Lcp9, Sms, sdk, aay, CG3376, CG43293, Prosbeta7, Orai, mir-11, Dfd, Cals, mt:ori, org-1, mir-303, AGO3,
CG31301, Tsen34, Appl, nuf, Cont, asRNA:CR45185, Alg1, CG34132, CG17683, drosha, CG7987, Gug, r, Or88a, sgg, Kots, CG3556, l(2)34Fd, Sobp, Pdcd4, CG7655, CG1578, CG8765, sisA, Tctp,
kra, CG14411, CG1307, Npc2h, shd, CG16972, gsb-n, ECSIT, CG15743, CG6984, Pbp95, Diap1, Ugt316A1, UBL3, lncRNA:CR46336, rdgBbeta, Tfb1, CtsL4, lncRNA:CR45963, Uch-L5, Psa, Slu7, snoRNA:Me28S-C3351, CycT, snoRNA:Me28S-A982a,
tRNA:Leu-AAG-1-3, OtopLa, JIL-1, asRNA:CR45008, gudu, SCCRO3, Hers, lncRNA:CR44016, CG14339, HisCl1, Amun, rtet, Vps52, lncRNA:CR43940, CG12547, CG7332, RhoGEF3, tRNA:Val-AAC-2-4, CG3323, hid, CG18661, CSN8, CG2321, Rala, gcm,
Tlk, asRNA:CR45828, CG17681, GIIIspla2, SF1, FBgn0028519, EndoGI, lncRNA:Hsromega, asRNA:CR44375, CG1701, ArfGAP3, Gyf, MFS14, CG9815, Zasp52, Mnt, CG15118, nudC, FBgn0029899, Set8, E(Pc), Hydr1, tey, sra, kek1,
whd, CG31145, AGO1, FoxK, mir-306, Sec15, CG6230, CG8939, TppII, SelG, CG15439, mid, Rab30, comm2, CAH15, Coa7, CG11920, CG5199, CG6550, FBgn0264751, Arfip, fd59A, Ctu1, snoRNA:Me18S-A425, CG10343,
disp, Ptp99A, Pfdn6, CG5004, CG34126, RhoU, Nap1, Rpn1, CG6044, vri, Tsp86D, lncRNA:CR45359, CG13484, CG33108, lncRNA:CR46030, Vha100-2, CG5149, Sirt6, Ref1, brk, CG4866, da, Sirup, CG8531, lncRNA:CR44218,
mRpL35, Mpcp2, Gga, mir-279, trbl, tal-3A, TkR86C, lncRNA:CR43300, Tom20, Not3, Ilp4, egl, lncRNA:CR45103, Gar1, CG14684, Hdc, CG13197, mus201, CG13096, mRpS25, Irk1, e(r), CG7737, Ndc80, DIP-alpha,
lncRNA:CR45717, ATP6AP2, Pp1-87B, Phs, lncRNA:CR44740, CG2924, DNAlig1, lncRNA:CR44997, ftz, lncRNA:CR44206, CG6005, Sema5c, Myo31DF, AlaRS-m, CG14926, CG13919, CASK, Toll-6, CG42788, mxc, CCT4, TrpRS, Nedd8, su(f), Edem2,
zf30C, CG14286, Smyd4-1, asRNA:CR45620, CG8031, Pgant6, lncRNA:CR44918, sti, fu, lncRNA:CR44504, CG10979, glec, lncRNA:CR44718, Klp3A, oaf, CG4733, CG6149, bic, CG4617, cv, ey, RpL15, eEF5, rau, Akt,
Scsalpha1, Tie, tal-AA, Dtg, DIP-beta, spdo, yin, Sfxn1-3, chn, Hsf, Ulp1, CG11791, CG31751, mRpL48, CG13428, Chmp1, Psf2, spaw, bves, Cpes, CREG, mir-3, NLaz, lncRNA:CR45557, Kpc2,
slp1, MFS17, Ubx, RecQ5, CG17721, Pez, blw, ZnT41F, Glut4EF, ss, mir-4977, asRNA:CR44169, Kah, lncRNA:CR45361, bol, tRNA:Val-AAC-2-2, alien, tun, lncRNA:CR42850, gdl-ORF39, CG3226, CG8043, CG42497, CG15696, tRNA:Asn-GTT-1-7,
Ctu2, primo-1, CG12170, CG9331, Slc25A46a, mir-9384, sle, CG7120, CG31789, beat-IIIc, tRNA:Ala-AGC-2-8, mRpL17, temp, lncRNA:CR43929, Pitslre, Ipk1, atos, pros, mael, wake, E(spl)m5-HLH, psq, Ada2b, CG45544, bif,
mir-4961, CG8728, sced, snoRNA:U49:66Da, RpL28, CG5515, geko, Pih1D1, inv, dmrt93B, CG8314, Ric, ND-18, PolZ2, cpa, RAF2, CG13101, CG10336, Pura, Atet, tal-1A, flw, CG13917, COX7C, lncRNA:CR44885,
FBgn0267912, mRpL40, CG9003, FBgn0263039, Mettl3, CG5516, l(3)05822, lncRNA:CR43399, G9a, CG30287, CG17660, lncRNA:CR44966, CG4598, RpL30, Pif1, dlg1, Hsc70-5, Src64B, Rfx, AIMP1, CG13192, LRR, FBgn0033465, tinc, CG17544,
Obp51a, snoRNA:Me28S-C3227b, Rpn2, CG30096, ind, hng2, Ppcdc, Zip99C, snRNA:U5:35D, alphaCOP, nej, twz, CG33792, scyl, CG6244, GluRIB, Usp47, CG11523, Rrp4, bard, ytr, Dad1, CG9485, lncRNA:CR45266, SCOT,
Klp59C, Rab2, CG8312, asRNA:CR44806, Gr59e, CG13784, Cyt-b5, grn, Reps, Ttc7, Rhau, lab, Bruce, mir-986, asRNA:CR44962, Cyp310a1, CG5793, lncRNA:CR43130, lin-28, CG6847, CG8066, asRNA:CR44996, CG4213, AstC, sktl,
CG16758, CG8677, Snx3, Pdrg1, Sap47, pcs, CG3847, CG6195, lncRNA:CR45673, Ppa, CG15876, lncRNA:CR44809, TTLL12, lncRNA:CR42794, Uhg1, CG42637, CG15877, Atg8b, CG42536, CG43346, Brr2, RpS23, CG18598, CG5989, pre-mod(mdg4)-N,
lncRNA:CR45363, CG8230, miple2, sta, DPCoAC, NFAT, trh, CG17754, mir-124, CG7326, CG30393, CG10283, CG2747, fsd, CG4004, CG17068, lncRNA:CR42736, S6kII, PIG-H, SC35, CrebA, salm, CG15601, mts, mud,
Tim17a2, Gr39a, smal, CG13894, Grip71, CG14650, Tango5, Pka-C2, asRNA:CR44019, hdly, CG31776, Hrd3, Sec61gamma, Hsp67Ba, lncRNA:CR45425, CG7840, FBgn0264816, shakB, ItgaPS5, sick, H2.0, ppk29, Uhg4, B-H2, a,
mir-5, sv, ATP8A, CG2519, Prosalpha3, Tk, CG11247, Ythdc1, CG8578, Epac, CG13739, Ltn1, nrm, FucTB, Mabi, Tapdelta, asRNA:CR44029, CadN, CR43309, dgt3, CG8067, U3-55K, Fis1, klu, Sec16,
eIF2A, B4, zfh1, brwl, RpS5a, CG3356, a10, lncRNA:CR13130, msi, l(3)mbt, TAF1C-like, gish, Sirt2, alphaTub84B, Uev1A, Tsf2, Nelf-E, lncRNA:CR44924, CG43367, PTPMT1, mRpL14, Klp98A, asRNA:CR45132, Sin3A, mt:Cyt-b,
snoRNA:Me18S-G1952, CG9254, stet, sncRNA:CR43603, Slmap, melt, RanGAP, ZnT63C, zen, SmD3, FBgn0262511, CG9406, CG45069, Ubc6, corn, eIF2Bepsilon, MKP-4, Membrin, CG12325, lncRNA:CR45645, lncRNA:CR40053, lncRNA:CR45593, mRpL4, ago, Gale,
kst, lncRNA:CR44472, CG11997, CG9799, CG32533, Sara, ct, CG13540, BTBD9, Rsph1, Drsl5, CG17834, htk, Nedd4, cib, CTCF, CG42260, CG12768, lncRNA:CR43617, Nrt, RpL41, toy, CG3632, tbrd-2, CG6329,
Tet, Nlp, ATPsynC, AcCoAS, CG7800, CG17141, snoRNA:SC35-b, IntS6, CG12104, Syx18, mEFTs, eIF4G1, snoRNA:Dek-a, p47, toc, lncRNA:CR43985, larp, tRNA:Thr-TGT-2-2, Klp64D, Rm62, Rok, CG16815, FBgn0265434, beta-Spec, Nnk,
Cdc37, CG12926, CG6051, phtf, byn, ATPsynbeta, lncRNA:CR44676, Fili, Su(z)12, snoRNA:Me28S-G3113b, ZnT77C, Nep1, Psn, Tif-IA, CG6928, sloth1, CG5276, akirin, CG44194, UQCR-C1, CDase, Gp210, Eb1, spag, eIF4G2,
Pcl, cindr, chk, snoRNA:Psi18S-1295, CG10713, senju, CG11699, sff, Naa15-16, EMC5, CG15435, snoRNA:Me28S-G980, CG11151, cv-2, Antp, CG14657, Slh, CG2818, alt, CG30380, Psc, UbcE2M, Svil, CG31510, TfIIS,
fab1, noc, sd, LTV1, l(1)G0004, mir-9385, CG1142, RpL27, vg, ergic53, E(bx), lncRNA:iab8, EMC4, mthl14, nemy, snoRNA:Me28S-A774b, mbc, Kmn2, CG33293, CG42724, CG2712, roq, CG13713, Hacd1, RpS19a,
snoRNA:Me28S-G3255b, CG4477, Rtnl1, lncRNA:CR45229, CG30394, mRpL34, CG3097, Asap, eIF1, CG9205, Sec23, CG10466, dve, Spc105R, ATPsynF, conu, lncRNA:CR46075, egg, CG31021, sim, Ncoa6, CG45218, lncRNA:CR44715, Rcd-1, CG8281,
Nox, FBgn0044510, CG32022, CG18809, CG10576, Flo2, nrv3, pk, Ns2, ATPsynCF6, CG9875, dpr1, snoRNA:Or-CD11b, CG12010, Rbbp5, tsr, Dus1, lncRNA:CR45700, Dcp-1, Mtr4, lost, slgA, E(spl)m7-HLH, exex, LSm3,
CR43361, CG10026, Hs6st, CG3420, Br140, mir-4978, Dhps, DUBAI, lncRNA:CR45975, ERp44, Ca-Ma2d, lncRNA:CR33963, CG13700, CG31064, CG42404, CG2533, CG42375, Mgat4a, stumps, dpp, smash, mt:lrRNA, eEF2, mus81, for,
CG3407, CG30496, kni, lncRNA:CR45233, CG4186, CG9752, CG10674, Catsup, CG14073, Ypel, Dso1, tRNA:Gly-GCC-1-2, Lime, CG7166, MESR3, CAP, lds, Sfxn2, Mgat2, mRpS17, CG1888, stan, snRNP-U1-C, Golgin245, Ent2,
nmo, CG11353, cact, CG33932, Nop56, Polr2H, Lk6, CG1416, Targ3, Mco4, CG33941, FBgn0259705, CG33493, lncRNA:CR44886, blot, CG45676, lncRNA:CR32582, CG42718, Ns3, CG3862, CG15011, CG32176, Kebab, Ptx1, out,
lncRNA:CR44593, yki, insb, RpL13A, Arpc5, Doa, CG10165, ush, PGAP1, wgn, Mst84Db, Cdk12, gbb, REPTOR-BP, CG9630, Meics, Gdi, Sik3, CG3704, Megf8, lncRNA:CR44161, CG32638, Vps13D, Rab8, Trap1,
lncRNA:CR32111, Usp10, shams, CG9948, lncRNA:CR45906, CG44153, sna, FBgn0261014, SREBP, p23, AdipoR, CG11436, CG5510, NK7.1, IPIP, ATPsynG, CG33262, CG45088, nito, Sry-alpha, Atg4b, CG5509, CG30089, CkIIbeta, drk,
Dab, ND-PDSW, Ir48c, mRpS6, Pif1A, Mcm6, tou, Nup58, Npc2f, PIG-P, nopo, lncRNA:CR44171, CG9512, Sec63, CG5757, lncRNA:CR44619, asRNA:CR45891, Vav, heph, Sirt1, lncRNA:CR43900, mir-4968, CG7745, side-IV, CG10973,
CG6154, trn, Nak, FAM21, nerfin-1, CG9837, slou, ed, CIAPIN1, shot, CG46309, eIF6, Elp2, lncRNA:CR44764, SNRPG, Sidpn, Pfrx, Tango8, RpS16, CG10602, Men, tra2, CG12054, lncRNA:CR45109, FBgn0037636,
CG17005, lncRNA:CR43950, CG43107, Non1, mt:tRNA:Val-TAC, Grx3, mei-P26, Cdc6, crp, Hyls1, nanos, Adsl, Dsp1, Gp150, CG13086, Magi, mRpS26, rhea, CG18622, Chsy, PAPLA1, lncRNA:CR43704, lncRNA:CR44556, CG13088, pdgy,
CG3107, lncRNA:CR45530, Osbp, CG34224, egr, Top3alpha, wun, tkv, lncRNA:CR45610, CG11593, wun2, CG12375, Smg5, ova, Rpn9, otk2, gt, Sf3b3, fw, Pepck2, Nt5c, CG16959, Exo84, KP78b, lncRNA:CR45624,
fs(1)N, lncRNA:CR45153, asRNA:CR43465, CG32264, Vsx1, trsn, Rubicon, RpL10Aa, CG10340, CG45101, snoRNA:Or-aca5, Fatp1, LSm7, dgo, RpLP0-like, Sr-CII, FBgn0259234, CG6761, CG4984, kdn, Vps37B, CG3744, CG42336, CG15269, mRpL33,
parvin, ssp3, CG30414, RhoL, Sam-S, Flad1, lmgB, Ahcy, Sply, skl, CG7271, AIMP3, CG5861, CG43184, tko, CG42374, YME1L, CG30091, Spps, TTLL5, tRNA:Phe-GAA-1-7, Invadolysin, stwl, CG8500, hth,
lncRNA:CR46229, mir-4981, CG13689, lncRNA:CR43498, CG43131, Oda, Sfp79B, twit, CR43734, Np, CG43051, bbx, p, rdgC, Gnptab, ifc, CG32379, CG4766, Cyfip, FBgn0261381, CG30398, Kank, Neu2, CG31998, fl(2)d,
Vha13, CG31955, Crz, Ncc69, lncRNA:CR44721, CG15725, srp, CG33460, Frmd5, Ufl1, sbm, CG31126, Fkbp39, CG5815, CG3735, CG12316, l(3)04053, CG4174, CR33318, tup, xit, CG9876, CG15386, spdi, CG1998,
RpL23A, Galphao, Stat92E, CG1309, CG45087, Mhcl, CG32425, lncRNA:CR44732, Prp38, BORCS6, Taf6, snoRNA:Psi18S-525a, CG3909, Rrp42, Mvl, Pink1, lncRNA:CR43126, Mocs2A, MEP-1, neur, gpp, htl, BckdhB, CG31467, Ldh,
mEFTu1, Hecw, RpL7, Rip11, lncRNA:CR43907, CG32181, Dr, Letm1, snoRNA:Me18S-A469, msl-1, l(1)G0196, CG13654, Def, CG33981, ovo, Peritrophin-A, lncRNA:CR44316, Mdr49, lbk, mRpS14, CG2224, CG6470, conv, ftz-f1, tsh,
Six4, tRNA:Ile-AAT-1-4, vsg, UQCR-C2, CG33995, mbf1, MFS10, CG34133, Nup62, phtm, CG5853, Fas2, Cpr, uzip, Hph, Prosalpha4, stck, GstD9, alc, milt, trol, CG7083, RanBPM, bi, CG2201,
CG10338, Tasp1, ac, Vlet, CG32590, Pvf3, Fer2LCH, fln, CG43203, eas, Yeti, CG3594, mRpL30, Hrb98DE, eIF2Bgamma, CG11125, CG1824, Chc, Tcs3, CG7227, CG10347, CG14478, Vps8, Alh, twr,
CG10353, lncRNA:CR45347, Dh31-R, CG34426, CG11882, Slbp, lncRNA:CR44317, CG11180, CCKLR-17D3, CG2656, TyrRS, Mtr3, CG17327, Hsdl2, asRNA:CR30267, Sf3b6, Tim10, ScsbetaG, unc, daw, IntS8, alpha-Catr, Atu, CG17841, spn-F,
lncRNA:CR45919, CG33230, Efr, RnpS1, Myo28B1, lncRNA:CR45321, Ocrl, sima, Ssadh, CBP, FBgn0003888, CG16986, Pka-C1, Mic26-27, asRNA:CR44512, CG11722, CG7220, Ide, lncRNA:CR44760, Atg6, MAPk-Ak2, link, CG32221, CDK2AP1, FBgn0015393,
muc, InR, RpL38, SelR, lncRNA:CR44061, GAPcenA, mir-4942, otk, lncRNA:CR45595, CG32428, Mef2, Tango6, CG31635, CG6184, Abd-B, CG42340, mam, Prosbeta5, CG3036, Fmr1, CG5715, Madm, Rab23, Svip, pths,
CycH, lncRNA:CR45165, CG12159, disco-r, KP78a, CG12343, CG6398, tsg, CkIIalpha, mir-967, Hs3st-A, tacc, lncRNA:CR41257, blp, mus312, CG9257, Rtf1, tty, asRNA:CR45813, DIP2, lncRNA:CR45409, cic, CG15814, nero, Ifrd1,
dock, CG10465, CR43158, Nup98-96, nub, tRNA:Gln-CTG-1-1, lncRNA:CR45267, mub, aux, zyd, Polr2F, Tsp42Ee, CG2790, Diedel, beta-Man, arm, Fife, MED10, Tsen15, Trm7-34, asRNA:CR43889, cg, CG18766, sog, l(2)k10201,
tal-2A, Vps24, Arms, CG45092, Cyt-c1, Tmtc1, CG8191, CG42535, CG9784, dap, CG7656, Ndae1, CG32313, Abca3, CG12974, eve, grh, mgl, snoRNA:Psi28S-1175a, Clc, Axs, CycB3, MED27, Vha16-3, CG32202,
lncRNA:CR44727, Rbp1-like, CG31125, FBgn0038341, CHES-1-like, snoRNA:U49:66Db, Snx16, CG42450, Ufc1, CG9776, mRpL22, lncRNA:CR46085, CNBP, Iswi, CG33155, CheB38c, CG1504, DAT, lncRNA:CR44714, Vha14-1, Fitm, lncRNA:CR43705, lncRNA:CR44933, fkh, betaCOP,
Mical, Drat, gprs, Sema1a, RpL5, CG11089, CG1529, SKIP, CG6788, Larp4B, lncRNA:CR45887, Tip60, CG5500, nht, CG14757, RpS14b, Ptr, fwd, hig, Zwilch, Naa80, mnb, Mvd, fry, Mat89Ba,
tei, lncRNA:CR46267, Tusp, Mondo, SecCl, ATPsynE, bab2, DCTN5-p25, snoRNA:Psi18S-301, p24-1, mir-9c, CG17271, Rlip, lncRNA:CR44092, btd, hpo, Tl, asf1, Ald1, CG11367, RyR, kmr, CG15120, Hrb27C, apolpp,
CG12909, Arp1, imd, mld, RpL26, Vps33B, BNIP3, lncRNA:CR45240, Art2, CG12128, lncRNA:CR45308, pdm2, asRNA:CR46105, CycB, mir-4973, CG14621, COX8, RNaseZ, CR42875, RhoGAP19D, DnaJ-1, CG8064, lncRNA:CR45965, Fkbp14, Hs2st,
Mrm2, CG7484, CG43163, Jupiter, lncRNA:CR45734, Bacc, Fad2, vito, scaRNA:MeU5-C46, betaTub56D, RpL34b, Alp4, Rpt6, IleRS, Dronc, otp, Gprk2, cad, tRNA:Gln-CTG-2-5, CG44838, dj-1beta, CG5068, CG17528, GluRS-m, CG16903,
CG34308, Xrp1, SmE, CG2260, B52, SoxN, spict, CG31548, Actn, mir-4, eIF5B, CG4080, CG42568, CG12986, CG4360, CoRest, CG17646, NHP2, Nup93-1, Blos1, Adss, pbl, Rel, fne, lncRNA:CR44209,
DopEcR, Syx5, Spt20, cav, sigmar, sala, D2hgdh, VhaAC45, snoRNA:Psi18S-1347b, Rcc1, CG18269, lncRNA:CR45939, CG32182, TP53INP, Spt5, Chro, jagn, snoRNA:hts-a, CG3040, Bug22, Polr1A, Rtel1, MFS18, snoRNA:Me28S-U1848, lncRNA:CR43493,
lncRNA:CR45916, sba, fog, CG7992, Rga, Exn, lncRNA:CR46098, mir-34, CG5114, p38b, Pgk, CG42507, sowah, Pepck1, TAF1B, Ndfip, Trxr1, lncRNA:CR44331, CG5439, CG4042, sfl, Fhos, Helz, Cul3, Srp54k,
CG13531, mir-13a, mAcon1, lncRNA:CR45949, Sema2a, snoRNA:Me18S-U1356b, CG7772, Suv3, CG6424, CG16719, Rgk1, CG14966, CG10053, CG7139, CaMKII, fz4, CG12783, CycC, tRNA:Pro-AGG-1-5, Nf-YC, Meltrin, unc-5, CG14502, wcy, Galphas,
CG11444, snoRNA:Me28S-C2645c, CG10516, SP1173, ast, CG15480, rnh1, PpV, mfrn, tRNA:Asn-GTT-1-8, CG30377, Tailor, hng1, CG44286, CG6583, pre-mod(mdg4)-AA, asRNA:CR45501, snoRNA:Me28S-A982b, CG3609, Sf3b1, Abcd1, CG42372, Socs36E, Neb-cGP, bru3,
dpy, Gbeta76C, smg, bw, CG6610, Ggt-1, 4E-T, Uhg3, CG5721, CG14104, gem, bap, CG5087, CG31743, Grip75, Dad, Patronin, CG34238, snoRNA:U3:54Ab, RASSF8, Arglu1, lncRNA:CR44441, CG43116, AP-2sigma, Dhc36C,
Gapvd1, Elys, Pdhb, lace, Tob, lncRNA:roX1, mir-4946, Ms, CG3163, mRpL47, mmy, RunxA, Clic, asRNA:CR45623, Glut1, Lasp, croc, lncRNA:CR44717, CG13921, CG10949, CG2611, Asx, dmpd, Nipped-A, CG12384,
cuff, FBgn0028993, Pax, asRNA:CR45135, Ars2, CG11779, boi, RpL7-like, Nop17l, snoRNA:Me28S-A2113, Lmx1a, edl, CG42540, sei, Paf-AHalpha, Osi2, HPS4, ncd, CG7634, Muted, Spp, CG15429, hng3, CG8520, CG12194,
lncRNA:CR32027, Larp7, Haspin, CG3894, spn-D, bib, CG9008, TBC1D23, MTA1-like, rho, asRNA:CR43160, CG8929, Ak6, lectin-22C, gsb, Toll-7, ana, Dph4, lncRNA:CR44590, solo, dsf, BobA, mTTF, CG13982, CG12288,
CG8814, lncRNA:CR44392, CG1463, lncRNA:CR46258, B-H1, mia, Z600, lncRNA:CR44762, fj, CG8788, dachs, CG14312, Hsc70-3, witty, Papss, RpL17, mav, CG9674, Tpst, CG44242, lncRNA:CR45183, Sfmbt, Nup35, Top2, Vps13,
Axn, hang, CG6333, Dgkepsilon, mir-14, dan, CG32772, Vmat, Pop1, CG1958, pigs, FBgn0265988, lncRNA:CR45618, CG12895, CG3552, Tbcd, cta, cactin, Claspin, Atx2, CG11837, CG31915, lncRNA:CR45900, PAN2, AnxB11,
CG7556, CG4681, mlt, ATP7, snoRNA:Me18S-C1831, Cka, C15, Phf7, NKAIN, Hibch, HtrA2, CG14891, Sur-8, Alk, Nulp1, PsGEF, CG10395, CG43229, zen2, lncRNA:CR46219, CG3224, CG5098, lncRNA:CR43372, CG17746, lncRNA:CR44302,
CG34348, CCT8, CG12682, Chchd2, VhaPPA1-1, snoRNA:Psi28S-3436a, CG11085, CG14915, Srx, Vha55, mIF3, sxc, FoxL1, CG8008, CG1354, lncRNA:CR45223, Egfrap, aop, dpr16, snoRNA:2R:9445410, ec, mir-9374, eag, CG34313, Cyp49a1,
CG2540, Mtpalpha, CG6023, CG41378, CG1146, Atg18a, oc, chinmo, Fsn, CG32452, CG7841, lncRNA:CR43612, Tmep, Galphai, CG9801, Gmap, vlc, lncRNA:CR43686, CG8777, CG34214, brat, phu, CG42837, osi, salr
